Pathway: receptor for advanced glycation end-products signaling pathway
Species: Homo sapiens
Database: Rat Genome Database Pathway Ontology annotations
Description: The receptor for advanced glycation end-products is a multi-ligand receptor whose signaling engages several downstream cascades. In addition to its pro-inflammatory role in innate immunity, it is also involved in tissue homeostasis and repair. It has been associated with a range of pathological states.
Identifier: PW:0001330
Synonyms: RAGE signaling pathway
Parent terms: is a inflammatory response pathway; is a signaling pathway in the innate immune response
Evidence codes: ISO sequence orthology

Genes annotated directly (1):
- AGER (advanced glycosylation end-product specific receptor): ISO PMID:22293957
